osmotic stress resistance: normal (D-glucitol)
Candida albicans SC5314, Candida Genome Database phenotype annotations

Parent terms: is a osmotic stress resistance: normal

Genes whose perturbation gives this phenotype (1):
- SSK1 (mitogen-activated protein kinase kinase kinase): null, homozygous diploid, classical genetics PMID:39715274
